Organism: Homo sapiens
Source: Harmonizome dataset TargetScan Predicted Nonconserved microRNA Targets
Set type: microRNA
Association: target gene-microRNA associations predicted using nonconserved miRNA seed sequences
Measurement: association by computational motif search

Genes (72):
KCNK1, SMPDL3A, USP1, PSMG3, NCOR2, LPAR5, TMEM97, ULK1, LRRTM1, LRRN3, DENND1B, CBLIF, DELEC1, CCDC198, BANK1, NAV1, CLDN10, PIGK, FMR1, FOXM1, GHR, NACC2, FCGRT, GM2A, CNPY1,
LFNG, BEGAIN, TOMM20, TBX2, ORC4, CTTNBP2NL, TTC31, MED17, ZNF195, LRCH1, CRCT1, BHLHE22, TMEM252, MTRNR2L8, SORL1, SNX16, NAB1, ZNF282, TCP10L2, MEOX2, RETSAT, SLC5A12, SZT2, CCNB2, HDAC4,
PHYHIPL, NRN1, AKIRIN1, RSL24D1, ITSN1, CCDC186, KIF26B, IL22RA1, LGSN, C9orf152, PHTF1, DDOST, VCP, ANXA3, RNF144B, RPS6KC1, WDR1, NXPE3, CDIN1, CHN2, TSEN2, PABIR2

Set: hsa-miR-4790-5p
Link: http://www.targetscan.org/cgi-bin/targetscan/vert_70/targetscan.cgi?mirg=hsa-miR-4790-5p
